Organism: Rattus norvegicus
Source: Gene Ontology annotations
Aspect: molecular function
Further genes annotated only to more specific terms: 391
Evidence codes: IBA biological aspect of ancestor; IDA direct assay; IEA electronic annotation; IMP mutant phenotype; IPI physical interaction; ISO sequence orthology; ISS sequence or structural similarity

Genes annotated directly (18):
- Fgl1 (fibrinogen-like 1): enables, ISS; IBA; ISO
- Cort (cortistatin): enables, IEA
- RT1-CE16 (RT1 class I, locus CE16): enables, IPI with Ly49s4, Ly49i4 PMID:29792127
- Ctsg (cathepsin G): enables, ISS; ISO
- Lgi1 (leucine-rich, glioma inactivated 1): enables, ISS; IEA; ISO
- Icam5 (intercellular adhesion molecule 5): enables, IDA PMID:10741396
- Zp3 (zona pellucida glycoprotein 3): enables, ISS; ISO
- Nrg2 (neuregulin 2): enables, IDA PMID:12466964; IEA; ISO
- Pth (parathyroid hormone): enables, IMP (has input Pth1r) PMID:11604398; IEA; ISO
- Efna5 (ephrin A5): enables, IDA (has input Epha5) PMID:20824214; IDA (has input Epha5) PMID:7748564; ISO
- Gas6 (growth arrest specific 6): enables, ISS; IBA; IEA; ISO
- Jag1: enables, IDA (has input Notch1) PMID:7697721; IEA
- Tafa5 (TAFA chemokine like family member 5): enables, IDA PMID:29453251; IBA; ISO
- Gdnf (glial cell derived neurotrophic factor): enables, IMP PMID:10545102
- App (amyloid beta precursor protein): contributes to, ISO | enables, IEA; ISO
- Iapp (islet amyloid polypeptide): enables, IDA PMID:35324283; IEA; ISO
- Grem2 (gremlin 2, DAN family BMP antagonist): enables, IBA; IEA
- Gpr15lg: enables, IDA PMID:28900043; ISO

Genes annotated directly: enables, IEA; ISO (34):
- Mmrn2 (multimerin 2)
- Bmp2 (bone morphogenetic protein 2)
- Wnt7b (Wnt family member 7B)
- Wnt9a (Wnt family member 9A)
- Pnoc (prepronociceptin)
- Wnt3a (Wnt family member 3A)
- Nrg3 (neuregulin 3)
- Sst (somatostatin)
- Penk (proenkephalin)
- Igfbp5 (insulin-like growth factor binding protein 5)
- Ereg (epiregulin)
- Wnt10a (Wnt family member 10A)
- Wnt8b (Wnt family member 8B)
- Wnt8a (Wnt family member 8A)
- Wnt7a (Wnt family member 7A)
- Nrg4 (neuregulin 4)
- Angpt2 (angiopoietin 2)
- Edn1 (endothelin 1)
- Sfrp2 (secreted frizzled-related protein 2)
- Sema3e (semaphorin 3E)
- Nxnl1 (nucleoredoxin-like 1)
- Lama5 (laminin subunit alpha 5)
- Wnt1 (Wnt family member 1)
- Areg (amphiregulin)
- Ccl11
- Sema4d (semaphorin 4D)
- Btc (betacellulin)
- Sema6d (semaphorin 6D)
- Lama1 (laminin subunit alpha 1)
- Igf1 (insulin-like growth factor 1)
- Lrpap1
- Nodal (nodal growth differentiation factor)
- Icoslg
- Hbegf (heparin-binding EGF-like growth factor)

Genes annotated directly: enables, IBA (24):
Clec2d2l3, Clec2g, Clec2d2l1, H60al, Rln3, Clec2dl1, C1qtnf7, Raet1l, Mmrn1, Raet1ll1, C1qtnf5, Tafa3, C1qa, LOC120093164, Clec2d2, Clec2d2l2, C1qc, Kazald1, Igfbpl1, Clec2h, Nbl1, Clec2d, C1qb, Sectm1b

Genes annotated directly: enables, IBA; ISO (10):
- Cd274 (CD274 molecule)
- Cd48 (Cd48 molecule)
- Cd80 (Cd80 molecule)
- Cd86 (CD86 molecule)
- Grem1 (gremlin 1, DAN family BMP antagonist)
- Icam1 (intercellular adhesion molecule 1)
- Icam4 (intercellular adhesion molecule 4, Landsteiner-Wiener blood group)
- Izumo1 (izumo sperm-oocyte fusion 1)
- Nts (neurotensin)
- Sectm1a (secreted and transmembrane 1A)

Genes annotated directly: enables, IBA; IEA; ISO (5):
Cd70, Icam2, Igfbp7, Tafa1, Tnfsf4

Genes annotated directly: enables, ISO (75):
- Adm (adrenomedullin)
- Agrn (agrin)
- Agt (angiotensinogen)
- Ang (angiogenin)
- Angpt1 (angiopoietin 1)
- Angpt4 (angiopoietin 4)
- Apoa1 (apolipoprotein A1)
- Apoa2 (apolipoprotein A2)
- Apob (apolipoprotein B)
- Apoe (apolipoprotein E)
- Asz1 (ankyrin repeat, SAM and basic leucine zipper domain containing 1)
- Bag6 (BAG cochaperone 6)
- C3 (complement C3)
- Cck (cholecystokinin)
- Ccl24
- Cd72 (Cd72 molecule)
- Clu (clusterin)
- Cr2
- Cxcl13
- Dll1
- Dll4
- Efna1 (ephrin A1)
- Efnb2 (ephrin B2)
- Egf (epidermal growth factor)
- Epgn (epithelial mitogen)
- F2 (coagulation factor II, thrombin)
- F2rl2 (coagulation factor II (thrombin) receptor-like 2)
- Fn1 (fibronectin 1)
- Gcg (glucagon)
- Gip (gastric inhibitory polypeptide)
- Gpnmb (glycoprotein nmb)
- Hmgb1 (high mobility group box 1)
- Hspa1a (heat shock protein family A (Hsp70) member 1A)
- Hspa1b (heat shock protein family A (Hsp70) member 1B)
- Hspa8 (heat shock protein family A (Hsp70) member 8)
- Igf2 (insulin-like growth factor 2)
- Il17d (interleukin 17D)
- Il18 (interleukin 18)
- Il1b (interleukin 1 beta)
- Ins2 (insulin 2)
- Itpripl1 (ITPRIP like 1)
- Kiss1 (KiSS-1 metastasis-suppressor)
- Lamb1 (laminin subunit beta 1)
- Lamc1 (laminin subunit gamma 1)
- Lgals1 (galectin 1)
- Lgals5 (galectin 5)
- Mill1 (MHC I like leukocyte 1)
- Ncr3lg1
- Nectin2 (nectin cell adhesion molecule 2)
- Nectin4 (nectin cell adhesion molecule 4)
- Nrg1 (neuregulin 1)
- Pdcd1lg2
- Pecam1 (platelet and endothelial cell adhesion molecule 1)
- Pf4 (platelet factor 4)
- Pglyrp1 (peptidoglycan recognition protein 1)
- Plau (plasminogen activator, urokinase)
- Pomc (proopiomelanocortin)
- Pvr (PVR cell adhesion molecule)
- Pyy (peptide YY)
- Reln (reelin)
- RT1-A2 (RT1 class Ia, locus A2)
- Selplg
- Tac1 (tachykinin, precursor 1)
- Tac3 (tachykinin precursor 3)
- Tac4 (tachykinin precursor 4)
- Tafa4 (TAFA chemokine like family member 4)
- Tgfa (transforming growth factor alpha)
- Tnf (tumor necrosis factor)
- Tnfrsf14
- Tnfsf11 (TNF superfamily member 11)
- Vegfa (vascular endothelial growth factor A)
- Wnt2 (Wnt family member 2)
- Wnt3 (Wnt family member 3)
- Wnt4 (Wnt family member 4)
- Wnt9b (Wnt family member 9B)

GO term: receptor ligand activity
The activity of a gene product that interacts with a receptor to effect a change in the activity of the receptor. Ligands may be produced by the same cell that expresses the receptor. Ligands may also be expressed at the plasma membrane of an adjacent cell (e.g. Notch ligands) or be secreted and diffuse extracellularly from their point of origin to the receiving cell (e.g. interleukins).
Identifier: GO:0048018
Synonyms: signaling receptor ligand activity
Parent terms: is a signaling receptor activator activity
Child terms with annotated genes: opioid peptide activity (4); cytokine activity (208); hormone activity (135); pheromone activity (3); growth factor activity (126); morphogen activity (4); death receptor agonist activity (2); chemoattractant activity (39); chemorepellent activity (27); neuropeptide activity (32)
